# Abnormal salivary gland morphology

Organism: Homo sapiens
Source: Human Phenotype Ontology gene annotations

Any abnormality of the salivary glands, the exocrine glands that produce saliva.

Genes with this phenotype in their diseases (9):
- HLA-DRB1 (major histocompatibility complex, class II, DR beta 1): sarcoidosis (OMIM:181000)
- GRHL3 (grainyhead like transcription factor 3): Van der Woude syndrome (ORPHA:888, occasional)
- FGFR2 (fibroblast growth factor receptor 2): Lacrimoauriculodentodigital syndrome (ORPHA:2363, frequent)
- FGFR3 (fibroblast growth factor receptor 3): Lacrimoauriculodentodigital syndrome (ORPHA:2363, frequent)
- IRF6 (interferon regulatory factor 6): Van der Woude syndrome (ORPHA:888, occasional)
- NOD2 (nucleotide binding oligomerization domain containing 2): Blau syndrome (ORPHA:90340, occasional)
- OGDH (oxoglutarate dehydrogenase): Oxoglutaric aciduria (ORPHA:31, frequent)
- FGF10 (fibroblast growth factor 10): Lacrimoauriculodentodigital syndrome (ORPHA:2363, frequent)
- B2M (beta-2-microglobulin): Variant ABeta2M amyloidosis (ORPHA:314652, occasional)

Further genes annotated to more specific terms (22):
AKT1, ATP2A2, BTNL2, CXCR4, EPCAM, FLCN, GUK1, KRAS, LYN, MLH1, MSH2, MSH6, PIK3CA, PLAG1, PMS1, PMS2, PRDM10, PSMB8, SHARPIN, TCOF1, TGFBR2, TP63

Identifier: HP:0010286
Synonyms: Abnormality of the salivary glands
Parent terms: is a Abnormal oral cavity morphology
Child terms with annotated genes: Abnormal parotid gland morphology (12); Salivary gland neoplasm (13)
